Gene list: regulation of ossification
Species: Homo sapiens
Database: Harmonizome dataset GO Biological Process Annotations 2015
Description: Any process that modulates the frequency, rate or extent of bone formation. (Gene Ontology, GO_0030278)
Link: http://amigo.geneontology.org/amigo/term/GO:0030278
Set type: biological process

Genes (172):
ACVR1, ACVR2A, ACVR2B, ADRB2, AHSG, ANKH, APC, AREG, ASXL2, ATP6AP1, ATRAID, AXIN2, BCL2, BCOR, BGLAP, BMP2, BMP2K, BMP4, BMP6, BMP7, BMPR1A, BMPR1B, BMPR2, CALCA, CCL3,
CCN1, CCR1, CD276, CDK6, CEBPA, CEBPB, CHRD, CHSY1, CITED1, CLIC1, CREB3L1, CSF1, CTHRC1, CTNNB1, CTNNBIP1, CYP27B1, DDR2, DDX5, DHRS3, DLX5, ECM1, EGR2, ENPP1, ESRRA, FAM20C,
FBN2, FGF23, FGFR2, GATA1, GDF2, GFRA4, GJA1, GLI3, GNAS, GPM6B, GREM1, HAND2, HDAC4, HDAC5, HDAC7, HEMGN, HEY1, HGF, HIF1A, HOXA2, ID1, ID2, ID3, ID4, IFITM1,
IFITM5, IGF1, IGFBP5, IL6, IL6R, IL6ST, ILK, JAG1, JUND, KL, LIMD1, LRP4, LRP5, LRP6, LTBP3, LTF, MATN1, MEF2C, MEN1, MEPE, MGP, MIA3, MSX2, NBR1, NELL1,
NFE2, NIPBL, NOCT, NOG, NOTCH1, NPNT, NPPC, OSR1, OSR2, OSTN, OXT, P2RX7, P3H1, PBX1, PDLIM7, PHOSPHO1, PIAS2, PKDCC, PRKACA, PRKD1, PTCH1, PTGER4, PTH, PTK2, PTK2B,
RASSF2, RBPJ, RIOX1, RSAD2, RUNX2, S1PR1, SEMA4D, SFRP1, SFRP2, SIX2, SKI, SMAD1, SMAD3, SMAD5, SMOC1, SMURF1, SNAI2, SOST, SOX11, SOX2, SOX9, SRGN, STATH, SUCO, SUFU,
TAC1, TACR1, TFAP2A, TGFB1, TGFB2, TGFB3, TNF, TOB1, TOB2, TP63, TPH1, TWIST1, TWIST2, TWSG1, TXLNG, UCMA, WNT10B, WNT4, WNT5A, WNT7B, ZBTB16, ZHX3
